# omega-hydroxyceramide transacylase activity

Organism: Canis lupus familiaris
Source: Gene Ontology annotations
Aspect: molecular function
Evidence codes: IEA electronic annotation

Catalysis of the reaction: an N-(omega-hydroxy-ultra-long chain fatty acyl)-sphingoid base + a (9Z,12Z)-octadecadienoyl-containing triacyl-sn-glycerol = an N-[omega-(9Z,12Z-octadecadienoyloxy)-O-ultra-long chain fatty acyl]-sphingoid base + a diacylglycerol.

Genes annotated directly (1):
- PNPLA1 (patatin like phospholipase domain containing 1): enables, IEA

Identifier: GO:0106341
Parent terms: is a acyltransferase activity, transferring groups other than amino-acyl groups
